Organism: Rattus norvegicus
Source: Rat Genome Database disease ontology annotations
Evidence codes: ISO sequence orthology

Genes annotated directly (1):
- H3f3b (H3.3 histone B): ISO from CTD PMID:24162739

Disease: chondroblastoma
A connective tissue benign neoplasm that derives from chondroblasts and begins in cartilage at the ends of long bones (thighbone, shinbone, humerus) close to the joints.
Identifier: DOID:2649
Synonyms: chondroblastoma of bone; chondroblastomas
Parent terms: is a cell type benign neoplasm; is a bone benign neoplasm
